Body mass index
Homo sapiens, DisGeNET, all sources

UMLS: C1305855
Class: Clinical Attribute

Score 0.1 to 0.3 (1013):
AARS1, ACACA, ASIC2, ACHE, ACVR2B, ADAM10, ADARB1, ADCY3, ADCY5, ADCY9, ADH1B, ADK, AHR, ALDH2, ALOX12P2, ANK3, APC, ARG1, BMAL1, ART3, ZFHX3, RERE, ATP2A1, ATP2B1, BACH1,
BAD, ADGRB3, BBS4, BCL2, BDNF, BID, BMPR1B, BRCA1, BTD, MPPED2, CACNA1B, CACNA1C, CACNA1D, CACNB2, CALCR, CAST, CCK, CCND2, CD19, SCARB2, CDH7, CDH12, CDH13, CHRNB4, CKB,
AP1S1, COL4A4, COL16A1, COMT, CPS1, CRY2, CSNK1G2, CTBP2, CTNNA2, DAB1, DGKB, DGKG, DCC, DDC, DIAPH1, DLG2, DLG4, DMD, DNM1, DNASE1, DYNC1I2, DOCK1, DOCK3, DPP4, DPYD,
DSCAM, DTNB, HBEGF, DYRK1A, E2F3, EBF1, ECE1, EFNA5, CELSR2, ELAVL4, EPHB1, ERBB3, ERBB4, ETV5, EXT1, PTK2B, BPTF, FGF2, FHIT, FHL2, FOXO3, FLT3, MTOR, FUT8, GAB1,
GABRB3, GALC, GBE1, GCK, GCKR, GFPT1, GIPR, GLRA1, GNAQ, GNAT2, GNB1, GNGT1, GOLGA2, GOLGA3, GRB10, GRB14, GRIA1, GRID1, GRID2, GRM8, GSK3B, GTF2I, GYG1, HCK, NRG1,
HIP1, HIVEP1, HIVEP2, HLA-DRB9, HMGB1, HOXB3, HOXB5, HSD17B1, IGF1R, IGHMBP2, IL13RA1, KLHL27, ITGAX, ITIH1, ITIH3, ITIH4, ITPK1, ITPR3, KCNC1, KCND3, KCNH2, KCNJ11, KCNK3, KCNMA1, KCNQ1,
KLC1, AFF3, LEPR, LHCGR, LIPC, FADS1, LMX1B, LPP, LRP1, MC4R, MCC, MCM6, MEF2C, MEF2D, MAP3K3, MFAP2, MFAP3, MITF, MLN, KMT2A, MST1R, MTNR1B, MYO1E, NBL1, NCAM1,
NCK1, NEO1, NOTCH4, NPC1, NRAS, NTHL1, NTRK2, ROR2, NUP88, OPCML, OPRM1, SLC67A1-AS, P2RX4, PAFAH1B2, PRKN, PAX6, PCDH7, PCDH9, PCSK1, PDE1C, PDE4B, PEPD, VIT, PHF2, PIK3C3,
PKHD1, PLCL1, PLCG1, PMS2P3, POU6F1, PPARG, PPL, PPP1CB, PPP3CA, PRKAG1, PRKCE, PRKD1, PRKG1, MAPK1, MAP2K1, MAP2K5, PROX1, RELN, PTPN2, PTPN7, PTPRD, PTPRG, PTPRN, PTPRN2, NECTIN2,
RAB27B, RAC1, MOK, RASA2, RBBP6, RBMS1, RCN1, PRPH2, RFX3, RGS12, RLF, ROBO1, ROBO2, RORA, RPS26, RREB1, CLIP1, RSU1, ATXN2, SCN1A, SCN2A, SEMA3F, SLC2A2, SLC6A4, SLC22A3,
SLIT3, SMARCC1, SNTB2, SOS2, SOX5, SP1, SP4, SPARC, NEK4, SYN2, TAF4, TAF4B, TAF11, TAL1, TAPBP, TBX15, TCEA2, TCF4, HNF1B, TCF7L2, TCF12, TCF20, TFAP2B, TFDP2, THRA,
TLE4, TRAF3, TRPS1, TUBA4A, YWHAB, YWHAZ, ZBTB35, ZNF133, ZBTB16, ZMYM2, SLC30A3, MAP3K12, LUZP1, DNALI1, PTP4A1, EVI5, PAX8, SEMA3B, BAG6, TUSC3, MLLT10, YEATS4, DPF3, AP3B2, SLC14A2,
SF3A2, AXIN1, MAD1L1, STK24, DOC2A, SUPT3H, PPFIA3, AP3B1, MADD, KLF7, CADPS, SKAP1, UNC5C, NCOA1, GBF1, PABPC4, RAB11A, INPP4B, ALDH1A2, ARHGEF7, ZPR1, EIF2S2, BRSK2, HIP1R, BAZ1B,
SLC7A6, LDB2, SLC16A3, RABEP1, DGKI, RPS6KA5, KCNB2, NREP, TRIP12, ZNHIT3, TAOK2, NRXN3, NRXN1, NRXN2, TGFBRAP1, STOML1, FADS2, CDYL, ABCG2, MED23, MED27, AKAP6, MRPL33, BABAM2, MAD2L1BP,
NCOR1, LMTK1, FEZ2, PLCH2, TTLL4, LPIN2, VGLL4, PRORP, ECE2, ZNF646, KNTC1, ZNF536, GAB2, MAGI2, TRIM66, PJA2, POM121, RABGAP1L, IQSEC1, AKT3, NAALAD2, SH2B3, CHAF1A, CERT1, ACTR1B,
TRAP1, PATJ, RCAN2, DCAF7, DENND4A, STAG1, CWC27, DLEU1, PKDREJ, TRDN, CACNG3, ANAPC10, RAPGEF3, OLFM1, TOMM40, BAIAP2, MAD2L2, MIR9-1HG, SEMA6C, SEMA4D, SORBS1, IGF2BP1, IGF2BP2, CELF1, KLF1,
CSPG5, NFAT5, RAI1, MASP2, ARPP21, NEK6, SDCCAG8, FRS3, EBNA1BP2, ASCC3, SF3B2, GTF2A1L, NUDT21, DNAJB4, HHLA2, NUDT3, ADAMTS7, AKAP10, DDX20, NXPH4, ATXN2L, POU6F2, DDX42, NID2, MRAS,
COBLL1, CPEB3, ANKRD26, NTNG1, NLGN1, ANKRD6, ABLIM3, RPH3A, RALY, RAB3GAP1, NT5C2, EFR3B, MYH15, IGSF9B, MAPKBP1, RAB21, FBXO21, FAIM2, MAST3, PDXDC1, TNIK, PDS5B, IFT38, KDM4C, TNRC6B,
KDM6B, MAST2, ATG4B, PSME4, ZC3H4, SULF1, PRRC2C, ZFR2, NUP210, PLCB1, ANKRD28, CAMTA1, ADGRL2, MGA, NUP160, WWC1, SMG6, ANKS1A, EHBP1, DMXL2, RPGRIP1L, JADE2, SUN1, FNBP4, CRTC1,
SIK3, ATP13A2, ZFPM2, CRB1, CBX5, MACF1, KAT6B, ACAP2, DDAH1, SSBP2, SSBP3, PLXNB2, ZKSCAN5, TMEFF2, CADM1, ARHGAP8, MTCH2, LMOD1, BACE2, VIRMA, SH2B1, SETBP1, UBXN7, CNTNAP2, AUTS2,
ERC2, HERC4, ZBTB20, AK5, RGS17, ELP4, NBEA, CHORDC1, CPNE7, KCNH5, SALL3, SIGLEC9, NFU1, PCDH17, R3HCC1L, TNRC6A, STK39, SLCO3A1, OLA1, UBN1, RMC1, PURG, ANAPC4, PDZRN4, EFEMP2,
MINK1, DELEC1, GALNT9, DHH, NTM, ASCC1, CELA2B, ZBTB7B, TNNI3K, RMDN1, ASB3, HSD17B12, GPN3, DUSP13B, GLTP, KLF3, BFAR, SLC25A37, PHF21A, RSRC1, ZBTB7A, UCHL5, COMMD10, POLK, SPOUT1,
PIAS4, GET4, CHMP3, ASB4, SUFU, BCL11A, LRP1B, TPCN1, BRWD1, EPCIP-AS1, SNTG2, SEMA5B, PLEKHA5, PRMT7, USP53, INO80, ARL15, RBFOX1, BNC2, CNNM2, GIPC2, QPCTL, VPS13C, WBP1L, GON4L,
PGPEP1, TEX10, BLTP3A, CASZ1, PXK, CDKAL1, TTC19, UBE2R2, TTC12, ULK4, ZWILCH, CRTAC1, FIGN, ELP3, PBRM1, SETD5, PANK4, UBE2W, LIN7C, MAML3, ZCCHC8, TENT5A, KIF16B, AMBRA1, IPO9,
BTBD7, DNAJC11, CHFR, VPS11, EMC3, UBAP2, ARHGAP15, INKA2, SULF2, PDGFC, PARD3, SLC7A10, KCNQ5, GPR137, FSTL5, UBQLN4, DPYSL5, ANKS1B, SMCO4, MRPS22, BBX, RTN4, SALL4, ADGRG6, LYRM2,
SLC4A10, SPC25, SCYL1, AS3MT, TENM2, GALNT16, REXO1, LRFN2, MTA3, RPTOR, KIAA1328, UNC79, PITPNM2, NHSL3, ZDBF2, ZSWIM6, TNRC6C, USP37, SHTN1, DENND1A, MARK4, SUGP1, G6PC2, ABHD17C, PRUNE1,
SINHCAF, HIVEP3, FIGNL1, NPAS3, SLC39A8, PJA1, NSD1, COP1, HHIP, CDH22, CSMD1, ILRUN, FBXL17, RANBP17, BCL11B, NBEAL1, WNK1, PCDH15, NADK, STK33, ZBTB10, CHID1, BOLL, FTO, CSTPP1,
DYNC2H1, KLF3-AS1, TUT7, TTLL7, MCTP1, EHMT1, CAMKMT, JHY, RABEP2, GGNBP2, ATAD5, MRM1, MAP6D1, FBXL18, SEMA6D, TRPM3, MYO19, CCDC92, ALPK1, SPHKAP, COASY, SLC35G2, CMIP, ASXL3, DIAPH3,
GPR101, ZMIZ2, CALN1, TFAP2D, SYT16, ROPN1L, KLF16, GPR61, LRMDA, FHIP1B, SLC10A7, KAT8, LOXL4, ZCCHC7, SYT3, RPAIN, PCGF5, ADGRA1, L3MBTL3, MEGF11, COL25A1, KIRREL3, GLYR1, ZNF577, PLCD4,
AGBL4, LINGO1, UTP4, FIBCD1, UBASH3B, ARHGAP19, TMEM60, MICALL1, CFAP74, SSH2, NAV1, SEC16B, DPH6, EXOC3L2, MLIP, CCDC34, TRIM47, ZNF502, ACBD5, LINC00923, SNX29, MEX3A, EGFEM1P, CADPS2, ZNF101,
STX1B, BTBD9, CSMD2, KLHL32, CCDC85A, GALNT13, SLC25A26, DIS3L, GRIN3A, ARAP1, AGAP1, AGAP3, PARD3B, BORCS7, ARL14EP, ABTB3, TEX29, SLAIN1, AGBL1, IQCK, TMEM219, MSI2, A3GALT2, DNAH14, ARL8A,
VSTM2L, XIRP2, RFTN2, CPNE4, SPATA18, POC5, GPR151, KLF14, SGCZ, RALYL, MACROD2, STK35, RFLNA, ZNF664, CFAP251, LINC00343, PGPEP1L, TTBK2, KCTD19, RBFOX3, RTN4RL1, AQP4-AS1, ZNF578, B3GALNT2, BNIPL,
CFAP57, XXYLT1, SLC66A1LP, CIDECP1, NKAIN2, CLVS1, LINGO2, TTLL11, FREM1, OTUD7A, TTLL8, LONRF2, PRSS35, SLC30A8, GLIS3, ZNF169, DHX36, ADAMTS17, KCNG3, AGO3, DNAH10, RMST, DCP1B, NLRC3, SLC39A11,
TRIM65, UNC13D, ZBTB7C, HACD2, TSNARE1, CCDC171, ANKS6, PDILT, MTIF3, SPATA19, REEP3, JMJD1C, ALKBH3, BEND6, OARD1, PHACTR1, JAZF1, CADM2, MMS22L, KCTD13, METAP1D, LCORL, COL24A1, SYT14, COL6A5,
TMEM196, TCERG1L, NEGR1, SGMS1, HS6ST3, JAKMIP3, CRACR2B, HECTD4, KSR2, LINC02288, SLC24A5, INO80E, LINC00469, C17orf58, KANSL1, LINC00907, SYPL2, MIR663AHG, DNAJB8-AS1, LINC00698, LINC01019, XKR6, LINC01289, CRB2, STON1-GTF2A1L,
TRIM42, TAFA2, TMEM52, BRINP3, CCDC39, VWA2, NCKAP5, EYS, SOX2-OT, ZBTB41, C12orf42, MAST4, SWI5, KCTD8, ENO4, SBK1, LINC01118, GFRAL, C9orf153, KRT18P34, SLC2A3P4, MYO18A, MIR1915HG, LINC02687, MIR100HG,
SNX19, LINC01801, LINC01122, TEX41, CCSER1, CASC15, IGLON5, HAPLN4, HOXB-AS3, LINC00595, EIF2AK4, SUZ12P1, MICOS10, LINC01720, DTX2P1-UPK3BP1-PMS2P11, GALNTL6, EEF1B2P5, BDNF-AS, PRR5-ARHGAP8, FAM185BP, LINC02523, MIR9-2HG, LINC01822, SERTAD4BP, LINC00598,
MIR924HG, PAX8-AS1, NALF1, SLC35E2B, ANKDD1B, CIBAR1P1, ANKRD34C-AS1, LINC01915, TDRG1, CDKN2B-AS1, POM121C, LINC00583, PIGPP3, SLC8A1-AS1, ACVR2B-AS1, SRRM2-AS1, RPL7P25, ADPGK-AS1, LMCD1-AS1, LINC00882, RAD51AP1P1, C10orf95-AS1, LINC01541, PROX1-AS1, TMEM161B-DT,
LOHAN2, PANTR1, LINC01234, ALOX12-AS1, ADAMTS9-AS2, CHASERR, ALKBH3-AS1, LINC00458, RNF103-CHMP3, FPGT-TNNI3K, BORCS7-ASMT, RPS10-NUDT3, MICOS10-NBL1, ARHGAP19-SLIT1, LINC00558, NAMA, LINC01505, SCHLAP1, LINC01470, SAMMSON, LINC02240, LINC02627, NCK1-DT, LINC01524, LINC01572,
TRDN-AS1, LIPC-AS1, RORA-AS1, LINC01649, LINC01876, LINC01698, PABPC4-AS1, SCN1A-AS1, LINC02060, LINC01440, LINC01248, LYPLAL1-AS1, LINC02831, LINC01414, CHD1-DT, LINC02822, PAUPAR, CCND2-AS1, DDN-AS1, LINC02336, LINC02136, LINC01992, LINC02086, LINC01977, LINC01872,
LINC00237, LINC02828, TMEM252-DT, LINC02742, LINC02022, LINC02283, LINC02641, LINC01739, LRRC53, RNU6-537P, LINC02465, EEF1AKMT4, CRYZL2P-SEC16B
